Organism: Homo sapiens
Source: Enrichr library PFOCR Pathways 2023
Set type: genes read from a pathway figure of a published paper
Resource: https://pfocr.wikipathways.org/

Genes (9):
MEI1, FADD, BID, BAX, TRADD, XIAP, BMF, BAD, TNF

Set: PMC7563597 F2
Study: PMC7563597
